Organism: Mus musculus
Source: miEAA, miRTarBase mature

microRNAs (18):
mmu-miR-19b-3p, mmu-miR-301a-3p, mmu-miR-466i-3p, mmu-miR-148b-3p, mmu-miR-669m-3p, mmu-miR-721, mmu-miR-467f, mmu-miR-466f-3p, mmu-miR-130b-3p, mmu-miR-130a-3p, mmu-miR-152-3p, mmu-miR-329-3p, mmu-miR-301b-3p, mmu-miR-148a-3p, mmu-miR-677-5p, mmu-miR-19a-3p, mmu-miR-362-3p, mmu-miR-1960

microRNA set: Ubap2l
